Organism: Drosophila melanogaster
Source: Gene Ontology annotations
Aspect: biological process
Evidence codes: IMP mutant phenotype

Genes annotated directly (4):
- Cph (Chronophage): involved in, IMP PMID:36069896
- mid (midline): involved in, IMP PMID:16499900
- N (Notch): involved in, IMP PMID:8343960
- nkd (naked cuticle): involved in, IMP PMID:11546742

GO term: neuroblast fate specification
The process in which a cell becomes capable of differentiating autonomously into a neuroblast in an environment that is neutral with respect to the developmental pathway. Upon specification, the cell fate can be reversed.
Identifier: GO:0014018
Parent terms: is a cell fate specification; part of neuroblast fate commitment
